# Foxp3 (forkhead box P3)

Organism: Mus musculus
Source: RegNetwork

Targets (398):
Lcp1 Polr2a Topbp1 Kpna3 Il6 Dhx30 Rpa1 Csnk1d Cd2bp2 Cul3 Ash2l Nacc1 Nckap1l Senp3 Erbb2 Plrg1 Dhx36 Pfkfb3 Nkrf Plk1 Scaf11 Chd1l Exosc1 Dnm2 Tdrd3
Smad7 Kifc1 Zfp148 Gata3 Stat5a Cdkn1a Add3 Aplf Eif4g3 Rap1a Nop14 Smarca4 Patz1 Sap18 Brd7 Rbm19 Orc1 Mad2l1 Add1 Zfp771 Nde1 2310022A10Rik Ncapg Baz1a Chd8
Clk3 Ik Ssbp3 Nop53 Snrnp70 Wac Trmt1l Tial1 Smarcc2 Ska3 Fmnl1 Elf4 Sec13 Lims1 Alyref Dnmt1 H1f0 Il2ra Cse1l Mllt10 Ccr7 Prpf6 Lrrc40 Foxp4 Phc2
Ppie Kif11 Map2k7 Ddx19a Orc2 Hdac7 Cbfb Tnpo1 Cd40lg Ube2m Rbbp5 Stat3 Camk2d Ythdf2 Elf1 Hdac2 Ets1 Fyb1 Fam76a Rbm34 Rbmx2 Rif1 Ly9 Rbm15 Ccnb1
Ep300 Gspt1 Mideas Noc4l Smchd1 Tubgcp3 Cdca7l Med19 Trim56 Tbl3 Med15 Fasn Ufd1 Mog Ctla4 Arcn1 Gmps Sp2 Tent2 Zcchc8 Fyttd1 Rac2 Haus4 Dmap1 Ncaph2
Traf3ip3 Cd2ap Mbnl1 Sec24c Babam2 Utp3 Arpc1b Hmox1 Dpf2 Dnm1l Ppil2 Sp110 Smarce1 Ifng Taf6l Park7 Pdcd6ip Etv3 Sf3a3 Tubgcp2 Rbm28 Dync1h1 Tbl1xr1 Vav1 Gsn
Isg20l2 Fam98b Tnf Map7d1 Ido1 Il4 Copb1 Dbnl Gas2l3 Ptbp3 Nras Fam98a Dera Hdac1 Hnrnpl Taf1 Ap1b1 Lig3 Vcp Mphosph10 Npm3 Bptf Uso1 Nup88 Cdk6
Arhgef1 Qki Inpp5d Krit1 Mak16 Dbt Ints6 Nfatc1 Sash3 Leng8 Paics Cad Copb2 Foxp1 Rnps1 Igf2bp3 Sltm Clasp2 Msl1 Dars1 Zbtb33 Heatr1 Anapc7 H2ax Ddx41
Nup214 Ahctf1 Sgf29 Nr3c1 Gtse1 Irf2bpl Thoc3 Zfp638 Tln1 Cnot3 Coro1c Foxp3 Smarca5 Hnrnpll Luc7l Dync1li1 Ctps1 Arih1 Tsr1 Pdcd4 Dhx37 Kat5 Prpf4b Smarcc1 Arhgef6
Nup155 Cdc5l Rad21 Ccdc137 Ap2b1 Chd4 Ints10 Pold1 Nol10 Wdr36 Rad51 Ftsj3 Wdr3 Adsl Prrc2a Noc2l Zfp346 Il10 Rrp8 Rps6ka3 Bop1 Strap Runx1 Wiz Rps19bp1
Gtf3c5 Tfip11 Utp14a Rexo4 Ino80e Lat Map2k1 Bcl11b Atr Ahr Sipa1l1 Psme3 Cbx4 Rsbn1 Ap3s1 Adar Eif4g1 Nsd2 Strbp Gtf3c1 Ncbp3 Exosc5 Akp3 Coro1a Snrpa
Wdr75 Il23a Cenpq Hk2 Cebpz Phf3 Ddx56 Nusap1 Fbxo28 Sirt7 Tuba1c Gtpbp4 Arid1a Ap2a1 Ints3 Atad5 Plec Sugp1 Dnajb6 Ddx51 Ikzf4 Kif20b Slu7 Hdac3 Srrm1
Zfp326 Ppp1r18 Fen1 Ldlrap1 Eif2s2 Bcl7a Utp15 Ckap5 Zfp512 Las1l Acacb Ikzf1 Cct4 Rbm5 Map4 Acin1 Map2k2 Ifi202b Xab2 Nosip Virma Specc1 Wdr76 Uba52 Gatad2a
Yy1 Rcor1 Atm Ccar2 Lpxn Rrm2 Wdr33 Cd69 Imp4 Pim2 Gpatch4 Kdm1a Top1 Ppp2r5a Gtf3c2 Trp53 Vezf1 Tlr7 Pfkl Rrp9 Copg2 Exosc7 Aatf Mcm10 Aak1
Il7r Cnn3 Pwp2 Nol12 Mark2 Gtf2b Suz12 Nsd3 Max Cd4 Coil Helz Ppig Ercc3 Pcx Ncapg2 Git2 Gnl2 Kif4 Acsl4 Msh6 Ikzf3 Gtf2e1 Gcn1 Il2
Kri1 Knstrn Gsk3b Dpy30 Srp72 Cdk11b Rbm8a Atxn2 Ranbp2 Nudt5 Bclaf1 Orc3 Niban1 Ddx49 Myef2 Nfatc2 Cd44 Bcl7c Bax Arfgap2 Irf4 Mapre2 Iqgap1
